regulation of p38MAPK cascade
Homo sapiens, miEAA, miRPathDB GO Biological process mature

microRNAs (3):
- hsa-miR-17-5p
- hsa-miR-21-5p
- hsa-miR-199a-3p
